# nucleoside triphosphate catabolic process

Organism: Schizosaccharomyces pombe
Source: Gene Ontology annotations
Aspect: biological process
Evidence codes: IEA electronic annotation

The chemical reactions and pathways resulting in the breakdown of a nucleoside triphosphate, a compound consisting of a nucleobase linked to a deoxyribose or ribose sugar esterified with triphosphate on the sugar.

Genes annotated directly (1):
- ham1 (nucleoside triphosphatase Ham1): involved in, IEA

Identifier: GO:0009143
Synonyms: nucleoside triphosphate breakdown; nucleoside triphosphate catabolism; nucleoside triphosphate degradation
Parent terms: is a catabolic process; is a nucleoside triphosphate metabolic process
